Gene set: Ceramide (d18:1/20:0)
Species: Homo sapiens
Database: Harmonizome dataset HMDB Metabolites of Enzymes
Link: http://www.hmdb.ca/metabolites/HMDB04951
Set type: metabolite
Association: protein-metabolite associations by manual literature curation
Measurement: association by literature curation

Genes (69):
- ENPP7 (ectonucleotide pyrophosphatase/phosphodiesterase 7)
- SMPD1 (sphingomyelin phosphodiesterase 1)
- GBA1 (glucosylceramidase beta 1)
- CERS1 (ceramide synthase 1)
- CERS5 (ceramide synthase 5)
- PIGT (phosphatidylinositol glycan anchor biosynthesis class T)
- PLPP3 (phospholipid phosphatase 3)
- UGCG (UDP-glucose ceramide glucosyltransferase)
- PIGZ (phosphatidylinositol glycan anchor biosynthesis class Z (Gwada blood group))
- CPTP (ceramide-1-phosphate transfer protein)
- KLRB1 (killer cell lectin like receptor B1)
- PIGO (phosphatidylinositol glycan anchor biosynthesis class O)
- SPHK1 (sphingosine kinase 1)
- NPC2 (NPC intracellular cholesterol transporter 2)
- ASAH2B (N-acylsphingosine amidohydrolase 2B)
- PIGF (phosphatidylinositol glycan anchor biosynthesis class F)
- B3GNT5 (UDP-GlcNAc:betaGal beta-1,3-N-acetylglucosaminyltransferase 5)
- PIGX (phosphatidylinositol glycan anchor biosynthesis class X)
- NSMAF (neutral sphingomyelinase activation associated factor)
- ACER1 (alkaline ceramidase 1)
- ABCA7 (ATP binding cassette subfamily A member 7)
- UGT8 (UDP glycosyltransferase 8)
- PIGG (phosphatidylinositol glycan anchor biosynthesis class G (EMM blood group))
- CD1E (CD1e molecule)
- ASAH2 (N-acylsphingosine amidohydrolase 2)
- PIGQ (phosphatidylinositol glycan anchor biosynthesis class Q)
- CD1A (CD1a molecule)
- PIGP (phosphatidylinositol glycan anchor biosynthesis class P)
- SGPL1 (sphingosine-1-phosphate lyase 1)
- PIGA (phosphatidylinositol glycan anchor biosynthesis class A)
- SMPD4 (sphingomyelin phosphodiesterase 4)
- PIGV (phosphatidylinositol glycan anchor biosynthesis class V)
- CERT1 (ceramide transporter 1)
- ASAH1 (N-acylsphingosine amidohydrolase 1)
- LBP (lipopolysaccharide binding protein)
- CD1D (CD1d molecule)
- B3GALT5 (beta-1,3-galactosyltransferase 5)
- PIGC (phosphatidylinositol glycan anchor biosynthesis class C)
- PLEKHA8 (pleckstrin homology domain containing A8)
- PIGS (phosphatidylinositol glycan anchor biosynthesis class S)
- PIGM (phosphatidylinositol glycan anchor biosynthesis class M)
- CERK (ceramide kinase)
- ACER2 (alkaline ceramidase 2)
- CD1C (CD1c molecule)
- SGMS1 (sphingomyelin synthase 1)
- PIGU (phosphatidylinositol glycan anchor biosynthesis class U)
- SMPD2 (sphingomyelin phosphodiesterase 2)
- SMPD3 (sphingomyelin phosphodiesterase 3)
- SGMS2 (sphingomyelin synthase 2)
- PLPP1 (phospholipid phosphatase 1)
- GLTP (glycolipid transfer protein)
- PLPP2 (phospholipid phosphatase 2)
- PIGH (phosphatidylinositol glycan anchor biosynthesis class H)
- PIGL (phosphatidylinositol glycan anchor biosynthesis class L)
- PIGN (phosphatidylinositol glycan anchor biosynthesis class N)
- GM2A (ganglioside GM2 activator)
- CROT (carnitine O-octanoyltransferase)
- GLTPD2 (glycolipid transfer protein domain containing 2)
- PIGB (phosphatidylinositol glycan anchor biosynthesis class B)
- LCT (lactase)
- GPAA1 (glycosylphosphatidylinositol anchor attachment 1)
- PIGK (phosphatidylinositol glycan anchor biosynthesis class K)
- CD1B (CD1b molecule)
- GALC (galactosylceramidase)
- GBGT1 (globoside alpha-1,3-N-acetylgalactosaminyltransferase 1 (FORS blood group))
- PLEKHA8P1 (pleckstrin homology domain containing A8 pseudogene 1)
- PIGY (phosphatidylinositol glycan anchor biosynthesis class Y)
- PIGW (phosphatidylinositol glycan anchor biosynthesis class W)
- GBA2 (glucosylceramidase beta 2)
